CASK (Homo sapiens): relations recorded in MSigDB transcription factor motif sets

CASK has its expression controlled by AR; CEBPA; CEBPB; CRX; DDIT3; E4F1; FOXQ1; GATA1; HLF; IRF1; IRF8; JUN; LEF1; MAZ; MECOM; MEF2A; MEIS1; MYB; MYOD1; NRF1; PAX3; PDX1; PITX2; POU1F1; POU2F1.
CASK has its expression controlled by PTF1A; REPIN1; SOX9; SP1; STAT1; VSX1; XBP1; ZEB1.